GO term: cellular response to nitrosative stress
Species: Aspergillus nidulans FGSC A4
Database: Gene Ontology annotations
Description: Any process that results in a change in state or activity of a cell (in terms of movement, secretion, enzyme production, gene expression, etc.) as a result of a nitrosative stress stimulus. Nitrosative stress is a state often resulting from exposure to high levels of nitric oxide (NO) or the highly reactive oxidant peroxynitrite, which is produced following interaction of NO with superoxide anions.
Identifier: GO:0071500
Parent terms: is a response to nitrosative stress; is a cellular response to chemical stress
Aspect: biological process
Evidence codes: IBA biological aspect of ancestor; IMP mutant phenotype

Genes annotated directly (2):
- ANIA_03522 (flavohemoglobin fhbB): involved in, IBA
- fhpA (flavohemoprotein): involved in, IBA | acts upstream of or within, IMP PMID:21642398
